Structure: ABplpapa
Species: Caenorhabditis elegans
Database: Alliance of Genome Resources curated wild-type expression
Description: embryonic cell
Identifier: WBbt:0006087
Parent terms: is a embryonic cell

Genes expressed here (5):
- egl-18 (Putative transcription factor egl-18): (Nematoda Life Stage, in situ reporter) PMID:11532911
- elt-6 (Transcription factor elt-6): (Nematoda Life Stage, in situ reporter) PMID:11532911
- hlh-2 (Helix-loop-helix protein hlh-2): (Nematoda Life Stage, immunohistochemistry) PMID:9187144
- pes-1 (Forkhead box protein pes-1): (Nematoda Life Stage, in situ reporter) PMID:8162851
- ten-1 (EGF-like domain-containing protein;Teneurin-1;Tox-GHH domain-containing protein): (Nematoda Life Stage, in situ reporter) PMID:15936327
